Gene set: Chromosome 9p trisomy
Species: Homo sapiens
Database: Enrichr library Rare Diseases GeneRIF ARCHS4 Predictions
Set type: genes associated with a disease
Resource: https://www.ncbi.nlm.nih.gov/gene/about-generif

Genes (200):
DCP2, CEP295, NUP153, PAICS, TICRR, SRPK1, CDCA3, TMPO, CDC27, SPC24, CCNB1, MKI67, AHCTF1, ASPM, ORC1, TTK, CPSF2, BUB3, KIF15, CIP2A, NCAPG2, GTSE1, DLGAP5, HMGB2, CKS2,
NEK2, SPDL1, XRCC5, KIFC1, RAD51AP1, XPO1, MELK, FANCI, SPAG5, TROAP, AURKA, DEK, EIF2S3, PBK, MBNL3, LRPPRC, FANCD2, KIF20A, RUMY3, CCNF, KIF2C, BPIFB2, ARHGAP11A, GEN1, CNOT1,
SRSF3, PRC1, LBR, GINS1, EML4, ERCC6L, GAS2L3, RRM1, IQGAP3, STT3B, SGO1, DARS2, GPC3, DEPDC1, STIL, CSE1L, RUMY1, KPNA2, AURKB, CEP55, DIAPH3, HMMR, NUF2, TRIM59, KNSTRN,
NEMP1, PLK4, MCM8, ATAD2, CDCA2, SMC2, TOPBP1, TPR, POLQ, HP1BP3, USP1, ANLN, CENPF, ARL6IP1, NCAPG, ECT2, CCT5, CKAP5, CENPI, EXO1, KIF4A, CKAP2L, NUP50, FANCB, PLK1,
PARPBP, HEATR1, BRCA2, SMC4, CHML, BARD1, MRE11, CCNA2, RACGAP1, CDK1, HNRNPR, SKA1, FUBP1, C5orf34, NUP43, NUP98, IARS1, FBXO5, PRPF40A, MGME1, ANAPC1, BUB1, CEP152, MND1, CENPE,
NCAPD2, SACK1D, SGO2, CKAP2, BIRC5, WRN, MPHOSPH9, POLA1, CCDC18, RIF1, CEP85, RUMY4, HJURP, RFC3, TOP2A, CDKN3, UBE2C, ATAD5, C18orf54, CENPA, H2AZ1, SHCBP1, NDC80, NUSAP1, BORA,
CENPN, KIF14, DEPDC1B, PIMREG, SKA3, RAD21, U2SURP, CEP192, CDC20, CCT8, RANBP2, PPP6R3, TPX2, ARHGAP19, CDCA8, NIPBL, VRK1, KIF22, BRCA1, PRKDC, NUP155, MAD2L1, MIS18BP1, NUP205, KIF23,
DBF4, ZNF207, KIF18A, CDC25C, IPO7, UBE2T, ARHGAP11B, NDC1, KIF11, CCNB2, BLM, ESPL1, ANP32E, KIF20B, RUMY2, EZH2, SASS6, KNTC1, CKS1B, MMS22L, NCAPH, NEIL3, BUB1B, G2E3, MATN3
